Influenza A virus (A/Silky Chicken/Hong Kong/SF189/01 (H5N1)): curated Gene Ontology annotations
Source: UniProt-GOA
Evidence codes: ISS sequence or structural similarity

host cell cytoplasm (cellular component, GO:0030430)
- PA (Protein PA-X): located in, ISS

host cell mitochondrion (cellular component, GO:0033650)
- PB2 (Polymerase basic protein 2): located in, ISS

host cell nucleus (cellular component, GO:0042025)
- PA: located in, ISS
- PB2: located in, ISS
